Organism: Homo sapiens
Source: Enrichr library Jensen COMPARTMENTS
Set type: proteins located in a subcellular compartment
Resource: http://compartments.jensenlab.org/

Genes (39):
- AAAS (aladin WD repeat nucleoporin)
- AGT (angiotensinogen)
- AGTR1 (angiotensin II receptor type 1)
- ATP23 (ATP23 metallopeptidase and ATP synthase assembly factor homolog)
- ATP5MF (ATP synthase membrane subunit f)
- CHCHD3 (coiled-coil-helix-coiled-coil-helix domain containing 3)
- COX18 (cytochrome c oxidase assembly factor COX18)
- COX20 (cytochrome c oxidase assembly factor COX20)
- COX4I1 (cytochrome c oxidase subunit 4I1)
- COX4I2 (cytochrome c oxidase subunit 4I2)
- CRYGD (crystallin gamma D)
- DNM1 (dynamin 1)
- EN2 (engrailed homeobox 2)
- FIS1 (fission, mitochondrial 1)
- FOXM1 (forkhead box M1)
- HLA-DQA1 (major histocompatibility complex, class II, DQ alpha 1)
- HSPA4 (heat shock protein family A (Hsp70) member 4)
- HSPD1 (heat shock protein family D (Hsp60) member 1)
- IMMT (inner membrane mitochondrial protein)
- LAP3 (leucine aminopeptidase 3)
- NDUFB6 (NADH:ubiquinone oxidoreductase subunit B6)
- OMA1 (OMA1 zinc metallopeptidase)
- OXA1L (OXA1L mitochondrial inner membrane insertase)
- PARL (presenilin associated rhomboid like)
- PCLAF (PCNA clamp associated factor)
- PGAM5 (PGAM family member 5, mitochondrial serine/threonine protein phosphatase)
- PHB1 (prohibitin 1)
- PINK1 (PTEN induced kinase 1)
- SRRM2 (serine/arginine repetitive matrix 2)
- STOM (stomatin)
- TAFAZZIN (tafazzin, phospholipid-lysophospholipid transacylase)
- TIMM10 (translocase of inner mitochondrial membrane 10)
- TIMM9 (translocase of inner mitochondrial membrane 9)
- TKFC (triokinase and FMN cyclase)
- TRIAP1 (TP53 regulated inhibitor of apoptosis 1)
- VPS4A (vacuolar protein sorting 4 homolog A)
- VTA1 (vesicle trafficking 1)
- WDTC1 (WD and tetratricopeptide repeats 1)
- YME1L1 (YME1 like 1 ATPase)

Gene list: i-AAA complex
